# Fibrotic hypersensitivity pneumonitis

Organism: Homo sapiens
Source: Orphanet rare diseases and associated genes

Associated genes (1):
- MUC5B (mucin 5B, oligomeric mucus/gel-forming): major susceptibility factor, PMID:28648751

Identifier: ORPHA:686465
Parent terms: is a Hypersensitivity pneumonitis
